organelle membrane fusion (GO:0090174)
Mus musculus, miEAA, GO Annotations indirect mature

microRNAs (2):
- mmu-let-7b-5p
- mmu-miR-129-5p
